Organism: Homo sapiens
Source: Enrichr library PFOCR Pathways 2023
Set type: genes read from a pathway figure of a published paper
Resource: https://pfocr.wikipathways.org/

Genes (19):
RHO, BIRC5, LATS2, AREG, MST1, TEAD1, TEAD3, FRMD6, SAV1, TEAD2, ECD, CCN2, TEAD4, FAT4, SCRIB, LATS1, TAFAZZIN, CD44, NF2

Gene list: PMC5867882 F2
Study: PMC5867882
